# negative regulation of endothelial cell differentiation (GO:0045602)

Organism: Mus musculus
Source: miEAA, GO Annotations indirect mature

microRNAs (34):
- mmu-let-7b-5p
- mmu-miR-106a-5p
- mmu-miR-106b-5p
- mmu-miR-122-5p
- mmu-miR-124-3p
- mmu-miR-140-5p
- mmu-miR-141-3p
- mmu-miR-150-5p
- mmu-miR-15a-5p
- mmu-miR-16-5p
- mmu-miR-17-5p
- mmu-miR-181a-5p
- mmu-miR-199b-3p
- mmu-miR-200a-3p
- mmu-miR-200b-3p
- mmu-miR-200c-3p
- mmu-miR-206-3p
- mmu-miR-20a-5p
- mmu-miR-20b-5p
- mmu-miR-24-3p
- mmu-miR-297a-5p
- mmu-miR-301b-3p
- mmu-miR-3065-5p
- mmu-miR-324-3p
- mmu-miR-335-3p
- mmu-miR-340-5p
- mmu-miR-34b-5p
- mmu-miR-34c-5p
- mmu-miR-425-5p
- mmu-miR-429-3p
- mmu-miR-5101
- mmu-miR-541-5p
- mmu-miR-758-3p
- mmu-miR-93-5p
